Organism: Homo sapiens
Source: Harmonizome dataset Pathway Commons Protein-Protein Interactions
Set type: interacting protein
Association: protein-protein associations from low-throughput or high-throughput protein-protein interaction data
Measurement: association by data aggregation

Genes (71):
- CCT5 (chaperonin containing TCP1 subunit 5)
- NUP98 (nucleoporin 98 and 96 precursor)
- HSPA2 (heat shock protein family A (Hsp70) member 2)
- RHOA (ras homolog family member A)
- RHOJ (ras homolog family member J)
- GRB2 (growth factor receptor bound protein 2)
- HSP90AA1 (heat shock protein 90 alpha family class A member 1)
- RHOF (ras homolog family member F, filopodia associated)
- PIK3R4 (phosphoinositide-3-kinase regulatory subunit 4)
- RHOT2 (ras homolog family member T2)
- CLTC (clathrin heavy chain)
- RAE1 (ribonucleic acid export 1)
- HYOU1 (hypoxia up-regulated 1)
- GOLGA1 (golgin A1)
- RHOB (ras homolog family member B)
- CDC42 (cell division cycle 42)
- RAB3A (RAB3A, member RAS oncogene family)
- HSPH1 (heat shock protein family H (Hsp110) member 1)
- DNAJC6 (DnaJ heat shock protein family (Hsp40) member C6)
- RHOT1 (ras homolog family member T1)
- RAB1B (RAB1B, member RAS oncogene family)
- FBXO3 (F-box protein 3)
- CCT3 (chaperonin containing TCP1 subunit 3)
- SUMO2 (small ubiquitin like modifier 2)
- TUBB (tubulin beta class I)
- RHOBTB1 (Rho related BTB domain containing 1)
- RHOQ (ras homolog family member Q)
- HSP90AB1 (heat shock protein 90 alpha family class B member 1)
- PHETA1 (PH domain containing endocytic trafficking adaptor 1)
- RHOG (ras homolog family member G)
- DECR1 (2,4-dienoyl-CoA reductase 1)
- TUBB4B (tubulin beta 4B class IVb)
- AP2M1 (adaptor related protein complex 2 subunit mu 1)
- HSPA4L (heat shock protein family A (Hsp70) member 4 like)
- PHETA2 (PH domain containing endocytic trafficking adaptor 2)
- RAB1A (RAB1A, member RAS oncogene family)
- RAB13 (RAB13, member RAS oncogene family)
- RAB8A (RAB8A, member RAS oncogene family)
- CCT8 (chaperonin containing TCP1 subunit 8)
- UBC (ubiquitin C)
- RAC2 (Rac family small GTPase 2)
- HSPA8 (heat shock protein family A (Hsp70) member 8)
- RHOH (ras homolog family member H)
- CLTA (clathrin light chain A)
- HSPA4 (heat shock protein family A (Hsp70) member 4)
- ACAD11 (acyl-CoA dehydrogenase family member 11)
- TUBB3 (tubulin beta 3 class III)
- RAB14 (RAB14, member RAS oncogene family)
- RHOD (ras homolog family member D)
- CCT4 (chaperonin containing TCP1 subunit 4)
- ELAVL1 (ELAV like RNA binding protein 1)
- LRP2 (LDL receptor related protein 2)
- RAC3 (Rac family small GTPase 3)
- EEA1 (early endosome antigen 1)
- PCMT1 (protein-L-isoaspartate (D-aspartate) O-methyltransferase)
- RAB5A (RAB5A, member RAS oncogene family)
- RAC1 (Rac family small GTPase 1)
- AP2B1 (adaptor related protein complex 2 subunit beta 1)
- GOLGA5 (golgin A5)
- RHOC (ras homolog family member C)
- RHOBTB2 (Rho related BTB domain containing 2)
- RHOV (ras homolog family member V)
- TUBA1A (tubulin alpha 1a)
- TUBA1C (tubulin alpha 1c)
- HSPA5 (heat shock protein family A (Hsp70) member 5)
- CCT2 (chaperonin containing TCP1 subunit 2)
- RAB6A (RAB6A, member RAS oncogene family)
- TUBB4A (tubulin beta 4A class IVa)
- APPL1 (adaptor protein, phosphotyrosine interacting with PH domain and leucine zipper 1)
- RAB31 (RAB31, member RAS oncogene family)
- RHOU (ras homolog family member U)

Set: OCRL
oculocerebrorenal syndrome of Lowe. This gene encodes a phosphatase enzyme that is involved in actin polymerization and is found in the trans-Golgi network. Mutations in this gene cause oculocerebrorenal syndrome of Lowe and also Dent disease. [provided by RefSeq, Jul 2008] (NCBI Entrez Gene Database, 4952)
Link: http://www.ncbi.nlm.nih.gov/gene/4952
